# SULMEPRIDE

Organism: Homo sapiens
Source: Probes & Drugs

Targets (9):
- CA1 (carbonic anhydrase 1): biochemical pActivity 5.92
- CA15: biochemical pActivity 7.14
- CA2 (carbonic anhydrase 2): biochemical pActivity 7.4
- CA5A (carbonic anhydrase 5A): biochemical pActivity 6.76
- CA5B (carbonic anhydrase 5B): biochemical pActivity 7.74
- CA6 (carbonic anhydrase 6): biochemical pActivity 9.1
- CA9 (carbonic anhydrase 9): biochemical pActivity 7.51
- MTCA1: biochemical pActivity 5.64
- NCE103: biochemical pActivity 6.12
